# cristae formation

Organism: Candida albicans SC5314
Source: Gene Ontology annotations
Aspect: biological process
Evidence codes: IBA biological aspect of ancestor; IEA electronic annotation

The assembly of cristae, the inwards folds of the inner mitochondrial membrane.

Genes annotated directly (4):
- CAALFM_C105490CA (uncharacterized protein): involved in, IBA
- CAALFM_C111760CA (uncharacterized protein): acts upstream of or within, IEA | involved in, IBA
- CAALFM_CR03530WA (uncharacterized protein): involved in, IBA
- CAALFM_CR07370WA (uncharacterized protein): acts upstream of or within, IEA

Identifier: GO:0042407
Parent terms: is a inner mitochondrial membrane organization
